# Laryngeal_cancer_cell

Organism: Homo sapiens
Source: Enrichr library Jensen TISSUES
Set type: genes or proteins expressed in a tissue or cell type
Resource: http://tissues.jensenlab.org/

Genes (15):
CHD5 ETNK2 HSA-MIR-1277-3P INPP4B LINC01133 MIR1264 MIR1265 MIR1276 MIR1291 MIR632 MIR634 MYCT1 PLXDC2 SERPIND1 SLC19A1
